immune system development (GO:0002520)
Rattus norvegicus, miEAA, GO Annotations indirect mature

microRNAs (4):
- rno-miR-1-3p
- rno-miR-15b-5p
- rno-miR-16-5p
- rno-miR-34a-5p
